Esophagus - Muscularis Female 20-29
Homo sapiens, Enrichr library GTEx Tissues V8 2023

Set type: genes expressed above or below average in a tissue or tissue sample
Resource: https://gtexportal.org/home/

Up-regulated or higher (100):
CHRM3, STON1, TRPC6, SGMS2, TPBG, ALDH1B1, GPC4, CACNB2, SACK1D, PRUNE2, SYDE2, PDE5A, HOXA4, EPHA7, AARD, PPP1R12A, CACNA1H, FNBP1, KIAA0753, JPH2, COL4A5, CYSLTR1, FGL2, RARB, ANTXR2,
ARMC9, ARHGEF26, MYH11, ACTN1, ACTG2, KANK2, PYGB, ADH5, PGM5, CSRP1, KITLG, SORBS1, DAAM2, HPSE2, CNTNAP3B, MRGPRF, ANKS1A, ATL2, FBXO30, ITGA1, BTC, SLC27A6, NRP2, CNTNAP3, SLC2A12,
HLF, FOXF2, SEMA3E, EML1, IL33, SEMA3A, PARVA, NTN1, PCDHAC1, SYNPO2, PRKG2, S1PR3, DPYSL3, KCNQ4, ABCC1, ZNF503, FOXP1, KLHL42, ARSB, LHCGR, COL4A6, DENND2A, WWTR1, HTR2B, PLEKHO1,
TTC23, SYNM, FOXF1, MYLK, LSM11, ADAMTSL1, ADRB3, DGKG, ISOC1, CCDC69, RBPMS, ADCY5, KCNMB1, KLHL23, SMTN, BCHE, RGMB, WLS, NKX6-1, IQCJ-SCHIP1, RGS2, PALLD, LPP, SLITRK3, CALD1
